Organism: Homo sapiens
Source: Harmonizome dataset HPO Gene-Disease Associations
Set type: phenotype
Association: gene-phenotype associations by mapping disease genes to disease phenotypes
Measurement: association by data aggregation

Genes (24):
- ACTN4 (actinin alpha 4)
- APOL1 (apolipoprotein L1)
- BSND (barttin CLCNK type accessory subunit beta)
- CD2AP (CD2 associated protein)
- CLCN5 (Cl-/H+ antiporter 5)
- COQ2 (coenzyme Q2, polyprenyltransferase)
- COQ6 (coenzyme Q6, monooxygenase)
- ELP1 (elongator acetyltransferase complex subunit 1)
- FAH (fumarylacetoacetate hydrolase)
- G6PC1 (glucose-6-phosphatase catalytic subunit 1)
- INF2 (inverted formin 2)
- ITGA3 (integrin subunit alpha 3)
- MUC1 (mucin 1, cell surface associated)
- MYO1E (myosin IE)
- NPHS2 (NPHS2 stomatin family member, podocin)
- PAX2 (paired box 2)
- PLCE1 (phospholipase C epsilon 1)
- PTPRO (protein tyrosine phosphatase receptor type O)
- REN (renin)
- SCARB2 (scavenger receptor class B member 2)
- SLC37A4 (solute carrier family 37 member 4)
- SMARCAL1 (SNF2 related chromatin remodeling annealing helicase 1)
- TRPC6 (transient receptor potential cation channel subfamily C member 6)
- WT1 (WT1 transcription factor)

Gene list: glomerulosclerosis
A glomerulonephritis that is characterized by hardening of the glomerulus in the kidney. (Human Disease Ontology, DOID_0050851)
Link: http://compbio.charite.de/hpoweb/showterm?id=HP:0000096
